Organism: Bos taurus
Source: Gene Ontology annotations
Aspect: molecular function
Evidence codes: IBA biological aspect of ancestor; IEA electronic annotation; ISS sequence or structural similarity

Genes annotated directly (4):
- PRMT7 (protein arginine methyltransferase 7): enables, ISS; IEA
- PRMT5 (protein arginine methyltransferase 5): enables, IEA; ISS
- PRMT9 (protein arginine methyltransferase 9): enables, IEA
- NDUFAF7 (NADH:ubiquinone oxidoreductase complex assembly factor 7): enables, IEA; IBA; ISS

GO term: protein-arginine omega-N symmetric methyltransferase activity
Catalysis of the addition of a second methyl group to methylated peptidyl-arginine. Methylation is on the terminal nitrogen (omega nitrogen) residue that is not already methylated, resulting in symmetrical peptidyl-N(omega),N'(omega)-dimethyled arginine residues.
Identifier: GO:0035243
Synonyms: protein arginine omega-N symmetric methylase activity; protein arginine omega-N symmetric methyltransferase activity
Parent terms: is a protein-arginine N-methyltransferase activity
